Organism: Homo sapiens
Source: Gene Ontology annotations
Aspect: molecular function
Evidence codes: IEA electronic annotation

Genes annotated directly: enables, IEA (4):
DPP7 HPN PRCP PRSS16

Further genes annotated to more specific terms (9):
- ACE (angiotensin I converting enzyme)
- CPD (carboxypeptidase D)
- CPVL (carboxypeptidase vitellogenic like)
- CTSA (cathepsin A)
- DPP4 (dipeptidyl peptidase 4)
- F11 (coagulation factor XI)
- SCPEP1 (serine carboxypeptidase 1)
- TPP1 (tripeptidyl peptidase 1)
- TPP2 (tripeptidyl peptidase 2)

GO term: serine-type exopeptidase activity
Catalysis of the hydrolysis of a peptide bond not more than three residues from the N- or C-terminus of a polypeptide chain by a catalytic mechanism that involves a catalytic triad consisting of a serine nucleophile that is activated by a proton relay involving an acidic residue (e.g. aspartate or glutamate) and a basic residue (usually histidine).
Identifier: GO:0070008
Parent terms: is a serine-type peptidase activity; is a exopeptidase activity
Child terms with annotated genes: serine-type carboxypeptidase activity (5); tripeptidyl-peptidase activity (4); serine-type aminopeptidase activity (1)
